Organism: Candida albicans SC5314
Source: Gene Ontology annotations
Aspect: biological process
Evidence codes: IEA electronic annotation; IGI genetic interaction; IMP mutant phenotype; ISS sequence or structural similarity

Genes annotated directly (6):
- GAT1 (Gat1p): acts upstream of or within, IMP PMID:14617156
- GLN3 (nitrogen-responsive transcriptional regulator): acts upstream of or within, IMP PMID:17369441; IMP PMID:17950010; ISS PMID:17369441
- HIR1 (Hir1p): acts upstream of or within, IMP PMID:34289370
- HRK1 (putative serine/threonine protein kinase): acts upstream of or within, IEA
- NPR1 (serine/threonine protein kinase): acts upstream of or within, IMP PMID:21278231
- URE2 (Ure2p): acts upstream of or within, IGI with SGD:S000005173 PMID:12177423

GO term: regulation of nitrogen utilization
Any process that modulates the frequency, rate or extent of nitrogen utilization.
Identifier: GO:0006808
Parent terms: is a regulation of response to nutrient levels
Regulates: regulates nitrogen utilization
